Gene set: Spinal stenosis of lumbar region
Species: Homo sapiens
Database: Enrichr library PheWeb 2019
Set type: genes mapped to variants associated with a trait
Resource: http://pheweb.sph.umich.edu/

Genes (36):
AAK1, ADRA1B, B3GLCT, BICC1, BMP2K, C2orf76, C8orf34, CLEC18A, CPT1A, CYP2C19, CYP2C9, FMC1, FMC1-LUC7L2, GLRA1, GRM7, HSPH1, HUNK, IL12B, IL33, KLF12, KLRG2, LINC01588, LUC7L2, NKAIN2, PIEZO2,
PODXL, PREX2, SEPTIN14, SLC1A3, SOD1, STK26, STK32A, TENM4, TXN, WNT5B, ZCWPW2
